Pathway: Beta2 adrenergic receptor signaling pathway
Species: Rattus norvegicus
Database: PANTHER Pathway, Enrichment Map gene sets
Identifier: P04378
Note: members projected from human orthologs

Genes (21):
- Adcy2 (adenylate cyclase 2)
- Adcy7 (adenylate cyclase 7)
- Adrb2 (adrenoceptor beta 2)
- Gnal (G protein subunit alpha L)
- Gnb1 (G protein subunit beta 1)
- Gnb2 (G protein subunit beta 2)
- Gnb3 (G protein subunit beta 3)
- Gnb4 (G protein subunit beta 4)
- Gnb5 (G protein subunit beta 5)
- Gng10 (G protein subunit gamma 10)
- Gng12 (G protein subunit gamma 12)
- Gng3 (G protein subunit gamma 3)
- Gng5 (G protein subunit gamma 5)
- Gng7 (G protein subunit gamma 7)
- Gng8 (G protein subunit gamma 8)
- Gngt2 (G protein subunit gamma transducin 2)
- Prkaca (protein kinase cAMP-activated catalytic subunit alpha)
- Prkacb (protein kinase cAMP-activated catalytic subunit beta)
- Prkar2a (protein kinase cAMP-dependent type II regulatory subunit alpha)
- Prkar2b (protein kinase cAMP-dependent type II regulatory subunit beta)
- Prkx (protein kinase cAMP-dependent X-linked catalytic subunit)
